FOXA2
Homo sapiens, miEAA, TransmiR Transcription factors precursor

microRNAs (538):
hsa-mir-6853 hsa-mir-6750 hsa-mir-301a hsa-mir-7-3 hsa-mir-4457 hsa-mir-583 hsa-mir-3680-2 hsa-mir-4649 hsa-mir-5703 hsa-mir-6715b hsa-mir-6883 hsa-mir-6829 hsa-mir-632 hsa-mir-4276 hsa-mir-6859-3 hsa-mir-4683 hsa-mir-16-2 hsa-mir-194-1 hsa-mir-6767 hsa-mir-3124 hsa-mir-6869 hsa-mir-4706 hsa-mir-6826 hsa-mir-1228 hsa-mir-6505
hsa-mir-625 hsa-mir-1290 hsa-mir-639 hsa-mir-7706 hsa-mir-549a hsa-mir-5093 hsa-mir-6805 hsa-let-7i hsa-mir-3194 hsa-mir-4476 hsa-let-7d hsa-mir-3199-2 hsa-mir-6801 hsa-mir-595 hsa-mir-4435-2 hsa-mir-6511b-1 hsa-mir-148a hsa-mir-6077 hsa-mir-125b-2 hsa-mir-34a hsa-mir-3671 hsa-mir-7703 hsa-mir-627 hsa-mir-3917 hsa-mir-6740
hsa-mir-4659b hsa-mir-4713 hsa-mir-552 hsa-mir-6751 hsa-mir-6822 hsa-mir-544a hsa-mir-3666 hsa-mir-3920 hsa-mir-6721 hsa-mir-6741 hsa-mir-9899 hsa-mir-641 hsa-mir-3921 hsa-mir-6728 hsa-mir-6165 hsa-mir-6758 hsa-mir-211 hsa-mir-6848 hsa-mir-4696 hsa-mir-3180-4 hsa-mir-4540 hsa-mir-1291 hsa-mir-3117 hsa-mir-1256 hsa-mir-3610
hsa-mir-4756 hsa-mir-581 hsa-let-7g hsa-mir-1302-3 hsa-mir-4721 hsa-mir-3134 hsa-mir-659 hsa-mir-1469 hsa-mir-4654 hsa-mir-676 hsa-mir-6879 hsa-mir-6807 hsa-mir-8082 hsa-mir-6814 hsa-mir-562 hsa-mir-6824 hsa-mir-7150 hsa-mir-6125 hsa-mir-4727 hsa-mir-32 hsa-mir-6770-3 hsa-mir-5187 hsa-mir-611 hsa-mir-3181 hsa-mir-1180
hsa-mir-3130-2 hsa-mir-454 hsa-mir-6862-1 hsa-mir-6072 hsa-mir-6070 hsa-mir-4653 hsa-mir-4312 hsa-mir-6754 hsa-mir-26a-1 hsa-mir-30e hsa-mir-4784 hsa-mir-4795 hsa-mir-4755 hsa-mir-27b hsa-mir-489 hsa-mir-30c-1 hsa-mir-8056 hsa-mir-1185-1 hsa-mir-21 hsa-mir-29b-2 hsa-mir-3675 hsa-mir-6748 hsa-mir-5188 hsa-mir-4781 hsa-mir-8077
hsa-mir-3679 hsa-mir-4260 hsa-mir-6823 hsa-mir-4521 hsa-mir-661 hsa-mir-4466 hsa-mir-6843 hsa-mir-711 hsa-mir-9-2 hsa-mir-491 hsa-mir-8053 hsa-mir-6717 hsa-mir-621 hsa-mir-5009 hsa-mir-6851 hsa-mir-3613 hsa-mir-1203 hsa-mir-4729 hsa-mir-591 hsa-mir-216a hsa-mir-3648-2 hsa-mir-6757 hsa-mir-548ag-1 hsa-mir-6859-4 hsa-mir-4766
hsa-mir-6133 hsa-mir-6800 hsa-mir-1225 hsa-mir-620 hsa-mir-1260b hsa-mir-1914 hsa-mir-492 hsa-mir-6745 hsa-mir-4648 hsa-mir-3174 hsa-mir-7110 hsa-mir-6847 hsa-mir-101-2 hsa-mir-6770-1 hsa-mir-4676 hsa-mir-1184-1 hsa-mir-7111 hsa-mir-548l hsa-mir-4470 hsa-mir-942 hsa-mir-6839 hsa-mir-6791 hsa-mir-4307 hsa-mir-2861 hsa-mir-4796
hsa-mir-4771-2 hsa-mir-3165 hsa-mir-1238 hsa-mir-8078 hsa-mir-4442 hsa-mir-4519 hsa-mir-3142 hsa-mir-4506 hsa-mir-6715a hsa-mir-603 hsa-mir-4744 hsa-mir-4467 hsa-mir-6773 hsa-mir-3119-2 hsa-mir-5090 hsa-mir-7704 hsa-mir-4785 hsa-mir-6799 hsa-mir-128-1 hsa-mir-885 hsa-mir-6727 hsa-mir-194-2 hsa-mir-663a hsa-mir-3658 hsa-mir-555
hsa-mir-12120 hsa-mir-6775 hsa-mir-6890 hsa-mir-3125 hsa-mir-5692b hsa-mir-3137 hsa-mir-7973-2 hsa-mir-3160-1 hsa-mir-9718 hsa-mir-3148 hsa-mir-5694 hsa-mir-4644 hsa-mir-1302-10 hsa-mir-487b hsa-mir-33a hsa-mir-423 hsa-mir-3654 hsa-mir-4660 hsa-mir-196b hsa-mir-655 hsa-mir-613 hsa-mir-378b hsa-mir-4515 hsa-mir-107 hsa-mir-4451
hsa-mir-153-2 hsa-mir-3960 hsa-mir-2355 hsa-mir-643 hsa-mir-658 hsa-mir-548ar hsa-mir-8063 hsa-mir-1322 hsa-mir-20a hsa-mir-3146 hsa-mir-4774 hsa-mir-6809 hsa-mir-6889 hsa-mir-4680 hsa-mir-4437 hsa-mir-4777 hsa-mir-4684 hsa-mir-378j hsa-mir-4637 hsa-mir-636 hsa-mir-4659a hsa-mir-6771 hsa-mir-6733 hsa-mir-4750 hsa-mir-3189
hsa-mir-548ah hsa-mir-4301 hsa-mir-93 hsa-mir-6772 hsa-mir-2052 hsa-mir-4504 hsa-mir-302a hsa-mir-647 hsa-mir-937 hsa-mir-3661 hsa-mir-4728 hsa-mir-3196 hsa-mir-24-1 hsa-mir-5684 hsa-mir-6763 hsa-mir-6780a hsa-mir-3157 hsa-mir-6511a-1 hsa-mir-9898 hsa-mir-548s hsa-mir-4775 hsa-mir-3150a hsa-mir-29b-1 hsa-mir-5584 hsa-mir-5585
hsa-mir-29c hsa-mir-4287 hsa-mir-548f-3 hsa-mir-7973-1 hsa-mir-4764 hsa-mir-617 hsa-mir-933 hsa-mir-2278 hsa-mir-1915 hsa-mir-4295 hsa-mir-16-1 hsa-mir-7705 hsa-mir-6806 hsa-mir-6870 hsa-mir-186 hsa-mir-10526 hsa-mir-1288 hsa-mir-148b hsa-mir-1252 hsa-mir-4315-2 hsa-mir-6860 hsa-mir-302d hsa-mir-3141 hsa-mir-1200 hsa-mir-6862-2
hsa-mir-3163 hsa-mir-644a hsa-mir-5705 hsa-mir-6797 hsa-mir-6749 hsa-mir-130a hsa-mir-7845 hsa-mir-30a hsa-mir-125b-1 hsa-mir-3126 hsa-mir-618 hsa-mir-4435-1 hsa-mir-2053 hsa-mir-4317 hsa-mir-889 hsa-mir-6868 hsa-mir-12135 hsa-mir-4640 hsa-mir-671 hsa-mir-7109 hsa-mir-5706 hsa-mir-2909 hsa-mir-3682 hsa-mir-26a-2 hsa-mir-6781
hsa-mir-29a hsa-mir-3184 hsa-mir-5194 hsa-mir-4438 hsa-mir-4678 hsa-mir-4751 hsa-mir-6891 hsa-mir-6875 hsa-mir-1273c hsa-mir-1257 hsa-mir-6810 hsa-mir-606 hsa-mir-7107 hsa-mir-544b hsa-mir-1302-2 hsa-mir-4758 hsa-mir-10a hsa-mir-589 hsa-mir-922 hsa-mir-944 hsa-mir-8064 hsa-mir-553 hsa-mir-4497 hsa-mir-4523 hsa-mir-6815
hsa-mir-548aw hsa-mir-609 hsa-mir-6744 hsa-mir-539 hsa-mir-3646 hsa-mir-17 hsa-mir-1538 hsa-mir-6811 hsa-mir-6833 hsa-mir-8055 hsa-mir-146a hsa-mir-1304 hsa-mir-6842 hsa-mir-320b-1 hsa-mir-1248 hsa-mir-3158-1 hsa-mir-11401 hsa-mir-106b hsa-mir-100 hsa-mir-375 hsa-let-7a-2 hsa-mir-339 hsa-mir-5582 hsa-mir-3940 hsa-mir-3912
hsa-mir-4691 hsa-mir-7-1 hsa-mir-4485 hsa-mir-3133 hsa-mir-99a hsa-mir-6873 hsa-mir-5692c-2 hsa-mir-6786 hsa-mir-484 hsa-mir-6512 hsa-mir-190b hsa-mir-6840 hsa-mir-3191 hsa-mir-6867 hsa-mir-582 hsa-mir-4789 hsa-mir-4658 hsa-mir-3938 hsa-mir-3622a hsa-mir-15a hsa-mir-601 hsa-mir-4698 hsa-mir-18a hsa-mir-6854 hsa-mir-8088
hsa-mir-4256 hsa-mir-1825 hsa-mir-23b hsa-mir-7113 hsa-mir-367 hsa-mir-4714 hsa-mir-6837 hsa-mir-3650 hsa-mir-612 hsa-mir-6820 hsa-mir-5001 hsa-mir-215 hsa-mir-101-1 hsa-mir-4448 hsa-mir-6818 hsa-mir-3183 hsa-mir-5011 hsa-mir-558 hsa-mir-10397 hsa-mir-92a-1 hsa-mir-6878 hsa-mir-6838 hsa-mir-4688 hsa-mir-12122 hsa-mir-6859-1
hsa-mir-4745 hsa-mir-4290 hsa-mir-3150b hsa-mir-4277 hsa-mir-608 hsa-mir-630 hsa-mir-1909 hsa-mir-4708 hsa-mir-4802 hsa-mir-1284 hsa-mir-4471 hsa-mir-3129 hsa-mir-568 hsa-mir-4638 hsa-mir-5003 hsa-mir-3145 hsa-mir-623 hsa-mir-302b hsa-mir-122 hsa-mir-6506 hsa-mir-6739 hsa-mir-1236 hsa-mir-4269 hsa-mir-3622b hsa-mir-548d-1
hsa-mir-4633 hsa-mir-5707 hsa-mir-629 hsa-mir-3939 hsa-mir-15b hsa-mir-3115 hsa-mir-616 hsa-mir-192 hsa-mir-761 hsa-mir-19a hsa-mir-10396a hsa-mir-580 hsa-mir-330 hsa-mir-302c hsa-mir-4422 hsa-mir-19b-1 hsa-mir-548y hsa-mir-4296 hsa-mir-1266 hsa-mir-4999 hsa-mir-5092 hsa-mir-4429 hsa-mir-12115 hsa-mir-4258 hsa-mir-1178
hsa-mir-6866 hsa-mir-4285 hsa-mir-6081 hsa-mir-7162 hsa-mir-548v hsa-mir-26b hsa-mir-3164 hsa-mir-653 hsa-mir-12119 hsa-mir-3913-1 hsa-mir-4503 hsa-mir-6732 hsa-mir-92b hsa-mir-1302-11 hsa-mir-6766 hsa-mir-25 hsa-mir-3678 hsa-mir-4692 hsa-mir-3171 hsa-mir-597 hsa-mir-4742 hsa-mir-4800 hsa-mir-6730 hsa-mir-4799 hsa-mir-4524a
hsa-mir-3136 hsa-mir-12118 hsa-mir-7151 hsa-mir-4525 hsa-mir-3175 hsa-mir-3714 hsa-mir-140 hsa-mir-1307 hsa-mir-6737 hsa-mir-664b hsa-mir-3128 hsa-mir-6073 hsa-mir-5690 hsa-mir-6882 hsa-mir-5688 hsa-mir-6787 hsa-mir-4733 hsa-mir-4434 hsa-mir-587 hsa-mir-4651 hsa-mir-6132 hsa-mir-4450 hsa-mir-6886 hsa-mir-6513 hsa-mir-422a
hsa-mir-381 hsa-mir-6834 hsa-mir-12136 hsa-mir-4761 hsa-mir-4710 hsa-mir-4804 hsa-mir-1185-2 hsa-mir-6852 hsa-mir-593 hsa-mir-1268b hsa-let-7c hsa-mir-1302-9 hsa-mir-548h-2
